Organism: Rattus norvegicus
Source: Gene Ontology annotations
Aspect: molecular function
Evidence codes: IEA electronic annotation; ISO sequence orthology; ISS sequence or structural similarity

Genes annotated directly (1):
- Aadat (aminoadipate aminotransferase): enables, IEA; ISS; ISO

GO term: glycine:2-oxoglutarate transaminase activity
Catalysis of the reaction: glycine + 2-oxoglutarate = glyoxylate + L-glutamate.
Identifier: GO:0047958
Synonyms: glutamate-glyoxylate transaminase activity; glycine:2-oxoglutarate aminotransferase activity; L-glutamate:glyoxylate aminotransferase activity
Parent terms: is a amino acid transaminase activity
